Gene set: BIOCARTA_TFF_PATHWAY
Species: Mus musculus
Database: MSigDB 2026.2.Mm, BioCarta pathways
Description: Trefoil Factors Initiate Mucosal Healing. Maintaining the integrity of the gastrointestinal tract despite the continual presence of microbial flora and injurious agents is essential. Epithelial repair requires restitution and regeneration. During restitution, epithelial cells spread and migrate across the basement membrane to re-establish surface-cell continuity, a process that is independent of cell proliferation. Epithelial continuity depends on a family of small abundant secreted proteins, the trefoil factors (TFFs). The trefoil factor (TFF) family comprises the gastric peptides pS2/TFF1 and spasmolytic peptide (SP)/TFF2, and the intestinal trefoil factor (ITF)/TFF3. Their fundamental action is to promote epithelial-cell restitution within the gastrointestinal tract. TFFs are abundantly secreted onto the mucosal surface by mucus-secreting cells. Their expression is rapidly and coordinately upregulated at the margins of mucosal injury. Secreted TFF acts on adjacent mucosal cell populations either extracellularly (augmenting barrier function) or intracellularly (transcriptional and signalling events). TFF response elements in TFF gene promoters allow increases in TFF expression through auto-induction and cross-induction of other TFFs, in addition to mucin expression and possibly tumor suppression. Cell migration is the result of integrated disruption of cellcell and cellsubstratum adhesion and prevention of apoptosis through cell detachment. Epithelial movement therefore requires integration of motogenic and cell-survival signals. This is achieved by activation of several intracellular signalling pathways that converge on ERK/MAPK and possibly NF-B activation. Serine phosphorylation of the extracellular signal-regulated kinases (ERKs)/mitogen-activated protein kinases (MAPKs) 1 and 2 is central to trefoil factor -mediated signalling, lying downstream of EGFR activation and possibly FAK activation (through recruitment of GRB2 and SOS). Cell migration might result from cooperation between ERK/MAPKs and Rho proteins, FAK activation, beta-integrin clustering and beta-catenin activation. Abrogation of cell death has been shown to require both PI3K activation and ERK/MAPK activation; the former operates through serine/threonine phosphorylation of AKT/protein kinase B, serine phosphorylation of BAD (BCL-2 agonist of cell death) and inhibition of mitochondrial cytochrome c release and formation of the apoptosome (APAF1, caspase-9 (CASP9) and cytochrome c (CYT-c). Translocation of phosphorylated ERK/MAPK to the nucleus leads to amplification and de-restriction of TFF expression to ensure sustained action.

Members (25):
- Grb2 (growth factor receptor bound protein 2)
- Shc1 (src homology 2 domain-containing transforming protein C1)
- Hras (Hras proto-oncogene, GTPase)
- Apaf1 (apoptotic peptidase activating factor 1)
- Bad (BCL2-associated agonist of cell death)
- Pik3ca (phosphatidylinositol-4,5-bisphosphate 3-kinase catalytic subunit alpha)
- Cycs (cytochrome c, somatic)
- Sos1 (SOS Ras/Rac guanine nucleotide exchange factor 1)
- Tff3 (trefoil factor 3, intestinal)
- Pik3cg (phosphatidylinositol-4,5-bisphosphate 3-kinase catalytic subunit gamma)
- Rhoa (ras homolog family member A)
- Ghr (growth hormone receptor)
- Ctnnb1 (catenin beta 1)
- Mapk3 (mitogen-activated protein kinase 3)
- Mapk1 (mitogen-activated protein kinase 1)
- Akt1 (Akt serine/threonine kinase 1)
- Pik3r1 (phosphoinositide-3-kinase regulatory subunit 1)
- Erbb2 (erb-b2 receptor tyrosine kinase 2)
- Tff2 (trefoil factor 2 (spasmolytic protein 1))
- Tff1 (trefoil factor 1)
- Gh (growth hormone)
- Muc2 (mucin 2)
- Itgb1 (integrin beta 1 (fibronectin receptor beta))
- Egfr (epidermal growth factor receptor)
- Casp9 (caspase 9)
